Organism: Candida tropicalis MYA-3404
Source: Gene Ontology annotations
Aspect: molecular function
Evidence codes: IEA electronic annotation

Genes annotated directly: enables, IEA (10):
ANB1, CEF3, CTRG_02705, CTRG_03582, CTRG_04369, CTRG_06245, EFT2, TEF1, TEF2, TUF1

GO term: translation elongation factor activity
Functions in chain elongation during polypeptide synthesis at the ribosome.
Identifier: GO:0003746
Parent terms: is a translation factor activity
